Organism: Homo sapiens
Source: Enrichr library PFOCR Pathways 2023
Set type: genes read from a pathway figure of a published paper
Resource: https://pfocr.wikipathways.org/

Genes (13):
- PALB2 (partner and localizer of BRCA2)
- BRCA1 (BRCA1 DNA repair associated)
- PCNA (proliferating cell nuclear antigen)
- RARA (retinoic acid receptor alpha)
- BRIP1 (BRCA1 interacting DNA helicase 1)
- MLH1 (mutL homolog 1)
- MSH6 (mutS homolog 6)
- MRE11 (MRE11 double strand break repair nuclease)
- ATM (ATM serine/threonine kinase)
- PMS1 (PMS1 homolog 1, mismatch repair system component)
- BRCA2 (BRCA2 DNA repair associated)
- RFC1 (replication factor C subunit 1)
- MSH2 (mutS homolog 2)

Gene list: PMC6441925 F1
Study: PMC6441925
